Gene set: MUC12-AS1
Species: Homo sapiens
Database: Enrichr library lncHUB lncRNA Co-Expression
Set type: genes whose expression correlates most with the named gene across public RNA-seq samples
Resource: https://amp.pharm.mssm.edu/lnchub/

Genes (100):
ZNF575, GMDS, HEPH, COX19, FUT6, PPP1R14D, SPMIP10, CDH17, ANKRD40CL, CHST5, B3GNT3, CDC42EP5, BCL2L15, CEACAM5, NOX1, CDHR2, EFNA2, LGALS4, HOXA3, PIGZ, LAMTOR4, MGAT4B, TSPAN8, EPCAM, NOXO1,
TRIM15, GPA33, SIRT6, PLEKHG6, MVP, LRRC66, CDX2, ANO9, MISP, PHGR1, R3HDML, ASCL2, TMEM54, DOK4, BCL2L14, FUT5, ENTPD6, ATP10B, COX4I1, MYO7B, ANKS4B, NEK3, CDX1, BTNL3, SATB2,
IL22RA1, ADAP1, PRELID2, VIL1, FUT3, MOGAT3, FOXD2, AP1S1, NHERF4, TMEM150B, ABHD11, TOR4A, CAPN15, MEP1A, SPIRE2, ETHE1, C5orf52, USH1C, GSS, TMEM238L, ZNHIT1, FFAR4, SMAGP, PTGES2, NT5C,
PLS1, MYO1A, CLRN3, HNF4A, CAPN10, FAM3D, SPATA33, NXPE1, MUC12, BAIAP2L2, AMN, MCRIP2, EPS8L3, TPRN, TRABD2A, MUC13, NXPE4, CLCN2, CALML4, SLC26A6, TMEM45B, PRR13, PHETA1, GPR35, GUCY2C
